Organism: Xenopus tropicalis
Source: Gene Ontology annotations
Aspect: biological process
Evidence codes: IBA biological aspect of ancestor; IEA electronic annotation

Genes annotated directly (1):
- ccdc39 (coiled-coil domain 39 molecular ruler complex subunit): acts upstream of or within, IEA | involved in, IBA

Genes annotated directly: involved in, IBA (5):
dnaaf4 dnai3 dnaaf5 dnaaf19 zmynd10

GO term: inner dynein arm assembly
The aggregation, arrangement and bonding together of a set of components to form an axonemal dynein inner arm, an inner arm structure present on the outer doublet microtubules of ciliary and flagellar axonemes.
Identifier: GO:0036159
Synonyms: IDA assembly
Parent terms: is a axonemal dynein complex assembly
